Gene list: pyrimidine nucleoside transmembrane transporter activity
Species: Homo sapiens
Database: Harmonizome dataset GO Molecular Function Annotations 2023
Link: http://amigo.geneontology.org/amigo/term/GO:0015214
Set type: molecular function
Association: gene-molecular function associations from curated gene annotations
Measurement: association by literature curation

Genes (8):
- SLC22A1 (solute carrier family 22 member 1)
- SLC22A2 (solute carrier family 22 member 2)
- SLC28A1 (solute carrier family 28 member 1)
- SLC28A2 (solute carrier family 28 member 2)
- SLC28A3 (solute carrier family 28 member 3)
- SLC29A1 (solute carrier family 29 member 1 (Augustine blood group))
- SLC29A2 (solute carrier family 29 member 2)
- SLC29A3 (solute carrier family 29 member 3)
